GO term: regulation of sporulation
Species: Dictyostelium discoideum
Database: Gene Ontology annotations
Description: Any process that modulates the frequency, rate or extent of sporulation, the process whose specific outcome is the progression of a spore over time, from its initiation to the mature structure.
Identifier: GO:0043937
Parent terms: is a regulation of developmental process
Regulates: regulates sporulation
Child terms with annotated genes: regulation of asexual sporulation (2); regulation of sporulation resulting in formation of a cellular spore (4); positive regulation of sporulation (4); negative regulation of sporulation (1)
Aspect: biological process
Evidence codes: IDA direct assay

Genes annotated directly (1):
- pspA (cell surface glycoprotein PsA precursor): involved in, IDA (part of DDANAT:0000086) PMID:11142677

Further genes annotated to more specific terms (6):
alxA, CRTF, dimA, gpaH, pkaC, srfA
